hereditary elliptocytosis
Rattus norvegicus, Rat Genome Database disease ontology annotations

A hematopoietic system disease characterized by oval or elliptical red blood cells, slight or absent hemolysis with little or no anemia; splenomegaly is often present.

Identifier: DOID:2373
Synonyms: congenital elliptocytosis; hereditary elliptocytoses; hereditary ovalocytosis; ovalocytosis
Parent terms: is a congenital hemolytic anemia
Child terms with annotated genes: hereditary pyropoikilocytosis (2); midface hypoplasia, hearing impairment, elliptocytosis, and nephrocalcinosis (1); Glyoxalase II Deficiency (1); Elliptocytosis 2 (1); Elliptocytosis 3 (1); Elliptocytosis 1 (1); Ovalocytosis, Malaysian-Melanesian-Filipino Type (1)
Evidence codes: ISO sequence orthology; ISS sequence or structural similarity

Genes annotated directly (4):
- Epb41 (erythrocyte membrane protein band 4.1): ISO from ClinVar; ISO PMID:17994571; ISS from MouseDO
- Slc4a1 (solute carrier family 4 member 1 (Diego blood group)): ISO from ClinVar PMID:10403343; ISO from ClinVar PMID:10745622; ISO from CTD PMID:1737855; 1 more
- Spta1 (spectrin, alpha, erythrocytic 1): ISO PMID:11154235
- Sptb (spectrin, beta, erythrocytic): ISO from CTD PMID:1975598

Further genes annotated to more specific terms (2):
Hagh, Ammecr1
